# NON RARE IN EUROPE: Multiple sclerosis ORPHA:802

Organism: Homo sapiens
Source: Enrichr library Orphanet Augmented 2021
Set type: genes associated with a disease
Resource: http://www.orphadata.org/

Genes (106):
AIF1, ALOX5, ALOX5AP, ANKRD55, AOAH, APOBR, ARHGAP25, ARHGAP30, ARHGAP9, BIN2, CCL4, CCR1, CCR2, CCR5, CD2, CD24, CD300A, CD300LB, CD300LF, CD3E, CD48, CD52, CD53, CD74, CD86,
CLEC10A, CSF2RB, CST7, CTSS, CYTH4, CYTIP, DOK2, DPEP2, FCER1G, FCGR3A, FCGR3B, FGD2, FGD3, FGR, GIMAP4, GIMAP5, GIMAP7, GNLY, GZMA, GZMH, GZMK, HCK, HCST, HK3, HLA-DQB1,
HLA-DRB1, IGHA1, IGHM, IGKC, IL10RA, IL18RAP, IL2RG, ITGAL, ITGAM, ITGAX, ITGB2, JAML, LAPTM5, LCP2, LGALS9, LILRB2, LSP1, LTB, LY86, LYZ, MNDA, MPEG1, MYO1F, NCF1, NCF1B,
NCF1C, NCF2, NCF4, NFAM1, NKG7, NOD2, PARVG, PDCD1, PIK3R5, PLEK, PRF1, PSTPIP1, PTAFR, PTPN6, RASAL3, RNASE6, S100A9, S1PR4, SASH3, SELL, SIGLEC7, SLAMF1, SNX20, SPI1, TAGAP,
TLR8, TNFRSF1A, TRBC1, TYROBP, VNN2, WAS
